left ventricular noncompaction
Homo sapiens, Rat Genome Database disease ontology annotations

An intrinsic cardiomyopathy characterized by distinctive (spongy) morphological appearance of the LV myocardium.

Identifier: DOID:0060480
Synonyms: left ventricular hypertrabeculation; LVNC; ncCM; non-compaction cardiomyopathy
Parent terms: is a intrinsic cardiomyopathy; is a Isolated Noncompaction of the Ventricular Myocardium
Child terms with annotated genes: dilated cardiomyopathy 1S (10); Dilated Cardiomyopathy with Left Ventricular Noncompaction (33); Left Ventricular Noncompaction 2 (1); Left Ventricular Noncompaction 7 (1)
Evidence codes: IAGP association of genotype and phenotype; ISS sequence or structural similarity

Genes annotated directly (14):
- MIPEP (mitochondrial intermediate peptidase): IAGP from ClinVar PMID:25741868; IAGP from ClinVar PMID:27799064
- PKP2 (plakophilin 2): IAGP from ClinVar PMID:21636032; IAGP from ClinVar PMID:25741868
- MYH6 (myosin heavy chain 6): IAGP from ClinVar PMID:25741868
- TAFAZZIN (tafazzin, phospholipid-lysophospholipid transacylase): IAGP from ClinVar PMID:17846786; IAGP from ClinVar PMID:25741868
- TNNT2 (troponin T2, cardiac type): IAGP from ClinVar PMID:25741868
- MYH7 (myosin heavy chain 7): IAGP from ClinVar PMID:15769782; IAGP from ClinVar PMID:16199547; IAGP from ClinVar PMID:18159245; 4 more
- DSP (desmoplakin): IAGP from ClinVar PMID:25741868
- JUP (junction plakoglobin): IAGP from ClinVar PMID:25741868
- TBX20 (T-box transcription factor 20): IAGP from ClinVar PMID:17576681
- AFG2A (AAA ATPase AFG2A): IAGP from ClinVar PMID:28492532
- ANKRD1 (ankyrin repeat domain 1): IAGP from ClinVar PMID:25741868
- MYH7B (myosin heavy chain 7B): IAGP from ClinVar PMID:25741868
- RYR2 (ryanodine receptor 2): IAGP from ClinVar PMID:18752142; IAGP from ClinVar PMID:25741868
- LMNA (lamin A/C): IAGP from ClinVar PMID:19318026

Genes annotated directly: IAGP from ClinVar (4):
- ACTN2 (actinin alpha 2)
- TTN (titin)
- TPM1 (tropomyosin 1)
- PDGFRB (platelet derived growth factor receptor beta)

Genes annotated directly: ISS from MouseDO (4):
CHD4 YWHAE SLC39A8 PRDM16

Further genes annotated to more specific terms (24):
- ALPK3 (alpha kinase 3)
- CBL (Cbl proto-oncogene)
- CTNNA3 (catenin alpha 3)
- DES (desmin)
- DMD (dystrophin)
- DSC2 (desmocollin 2)
- DSG2 (desmoglein 2)
- EYA4 (EYA transcriptional coactivator and phosphatase 4)
- HCN4 (hyperpolarization activated cyclic nucleotide gated potassium channel 4)
- JPH2 (junctophilin 2)
- LAMA4 (laminin subunit alpha 4)
- LDB3 (LIM domain binding 3)
- MIB1 (MIB E3 ubiquitin protein ligase 1)
- MYBPC3 (myosin binding protein C3)
- MYLK2 (myosin light chain kinase 2)
- NEXN (nexilin F-actin binding protein)
- RAF1 (Raf-1 proto-oncogene, serine/threonine kinase)
- RBM20 (RNA binding motif protein 20)
- SCN5A (sodium voltage-gated channel alpha subunit 5)
- TAB2 (TGF-beta activated kinase 1 (MAP3K7) binding protein 2)
- TBX19 (T-box transcription factor 19)
- TMEM43 (transmembrane protein 43)
- TNNC1 (troponin C1, slow skeletal and cardiac type)
- VCL (vinculin)
